Organism: Candida albicans SC5314
Source: Gene Ontology annotations
Aspect: molecular function
Evidence codes: IBA biological aspect of ancestor

Genes annotated directly (1):
- CAALFM_C110240CA: enables, IBA

GO term: 4-hydroxy-4-methyl-2-oxoglutarate aldolase activity
Catalysis of the reactions: 4-hydroxy-4-methyl-2-oxoglutarate = 2 pyruvate, and 2-hydroxy-4-oxobutane-1,2,4-tricarboxylate = oxaloacetate + pyruvate.
Identifier: GO:0047443
Parent terms: is a oxo-acid-lyase activity
